GO term: cellular homeostasis
Species: Drosophila melanogaster
Database: Gene Ontology annotations
Description: Any process involved in the maintenance of an internal steady state at the level of the cell.
Identifier: GO:0019725
Parent terms: is a homeostatic process
Child terms with annotated genes: cell volume homeostasis (6); ubiquitin recycling (1); cell redox homeostasis (37); muscle cell cellular homeostasis (32); intracellular chemical homeostasis (164); neuron cellular homeostasis (31)
Aspect: biological process
Evidence codes: IEA electronic annotation

Genes annotated directly (3):
- Prx2 (Peroxiredoxin 2): involved in, IEA
- Prx3 (Peroxiredoxin 3): involved in, IEA
- Prx4 (Peroxiredoxin 4): involved in, IEA

Further genes annotated to more specific terms (254):
l(2)k09848 chif Sln mir-bft trpl CG16935 Usp5 put Irp-1A nAChRalpha6 ZnT35C Syx5 CG8399 Acbp2 Hex-C ZnT63C CG11703 AQP CG12896 ZnT33D Hex-A scaf6 Galphaq Torsin Prx6a
wgn Ctr1A Ctr1B N Itpr VhaAC45 CG5348 Best1 Fer1HCH Pdzd8 ATP7 CG11367 Seipin Nhe2 Hex-t1 snz ZnT86D ClC-c THADA meep emei Snapin Gyf CG8993 Wnk
JYalpha CG6230 CG17593 Qsox2 VGlut ERp60 CG14671 VhaAC39-1 CG11975 Debcl SelT CG42638 CG4704 zfh1 Vha100-3 capt up FASN1 Trx2 CG5554 EMRE Trpm SERCA Smox tn
Ilp2 CG13223 CG7536 icln anne Pepck2 CG33310 Vha55 robo1 zyd CG12376 Plc21C Txl MICU1 dysc alc Ank2 Cpn egr Zip99C CG10470 CG8517 Vha100-1 CG13077 Gba1a
SelG comt Vha68-1 mib2 CG13078 Lis-1 Vha16-5 TrxT nrv3 DJ-1alpha Dop1R1 Vha13 VhaAC45RP uex Vha36-1 park Vha36-3 MCU Vha16-4 CG10481 Trpml cac Vha100-2 Qsox1 CG9674
Gba1b Manf sima CG7484 Vha16-2 mbl ZnT49B CG5421 wupA Syx17 Mco4 CG42542 Rbcn-3B Cln3 SP2353 Nrk lovit Dark VhaAC39-2 CG1090 Vha36-2 srl CG3719 Fkbp14 fh
MME1 SPoCk daw Hex-t2 ORMDL hll BI-1 Rack1 CG33672 Itgbn CG5250 Nach Prx6c Cam uif dah PMCA mt:ATPase6 Vha16-1 ABCB7 MICU3 Irp-1B Ogdh Grx3 CG5157
Zip42C.1 Ndae1 Stim Gtpx ebi Pdi TER94 Dop1R2 Vha100-5 Nhe3 Vha68-2 IscU wash Calx Dys Trxr1 Dyb CG33932 Nhe1 CG14744 RyR Prx1 CG17167 Catsup GPHR
AGBE shop CG14743 nrv1 Rbcn-3A CG9302 CG2901 Prx6b Asph Fer3HCH Pgk hlk BthD Vha16-3 sesB Fer2LCH Pepck1 Qsox3 PXo DAT vimar Trpgamma Nckx30C trp Atpalpha
Dg Vha100-4 Fhos Vdup1 Prx5 Zip71B CG13473 Wdr24 Slc45-1 Tmx3 Ae2 Cisd2 nrv2 bgm ZnT77C Csp Trxr2 CG9592 dhd CG11007 CG10029 Oamb Scox ERp44 foi
CG12061 VhaSFD Mvl CG1840
